Organism: Homo sapiens
Source: Enrichr library Jensen DISEASES
Set type: genes associated with a disease
Resource: http://diseases.jensenlab.org/

Genes (9):
PIGC, GTPBP1, LARGE2, DAG1, CD40LG, CLEC4G, CH25H, MBTPS1, GP2

Gene list: Lassa fever
